# α-ergocryptine

Organism: Homo sapiens
Source: Harmonizome dataset Guide to Pharmacology Chemical Ligands of Receptors
Set type: ligand (chemical)
Association: receptor-ligand (chemical) associations by expert curation
Measurement: association by literature curation

Ergotaman bearing hydroxy, isopropyl, and 2-methylpropyl groups at the 12', 2' and 5' positions, respectively, and oxo groups at positions 3', 6', and 18. It is a natural ergot alkaloid. Ergocryptine discussed in the literature prior to 1967, when beta-ergocryptine was separated from alpha-ergocryptine, is now referred to as alpha-ergocryptine. (Chemical Entities of Biological Interest Ontology, CHEBI_10276)

Genes (1):
- HTR6 (5-hydroxytryptamine receptor 6)

Link: http://www.guidetopharmacology.org/GRAC/LigandDisplayForward?ligandId=271
